Organism: Mus musculus
Source: miEAA, GO Annotations indirect mature

microRNAs (20):
mmu-miR-124-3p, mmu-miR-124-5p, mmu-miR-136-5p, mmu-miR-15a-5p, mmu-miR-181a-5p, mmu-miR-24-3p, mmu-miR-26a-5p, mmu-miR-297a-5p, mmu-miR-297b-5p, mmu-miR-297c-5p, mmu-miR-3472, mmu-miR-466d-5p, mmu-miR-466f, mmu-miR-466i-5p, mmu-miR-466k, mmu-miR-466l-3p, mmu-miR-466l-5p, mmu-miR-574-5p, mmu-miR-681, mmu-miR-694

microRNA set: forebrain neuron development (GO:0021884)
